# RUNX1 (RUNX family transcription factor 1)

Organism: Homo sapiens
Source: ChEA3 tissue library, prostate
Content: genes co-expressed with the factor in samples of this tissue

Co-expressed genes (300):
HIVEP3, NFATC2, TCF7L2, PLAGL1, ADAMTS9, ZNF655, TRIO, SIK3, SAMD4A, RUFY3, AKNA, BCL3, DENND3, FOSL2, ZFC3H1, SFMBT2, TSC22D2, MACF1, VMP1, CFLAR, ETS2, ARHGAP26, NIPBL, ATXN7, DLC1,
TBC1D8, MAML2, DST, RBMS1, DOCK5, PRKCE, PLEKHG2, ETS1, SPEN, BAZ2B, RP11-274B21.1, SMG1, SCHIP1, NPAS2, SOCS2, ANKLE2, CLIP1, TEP1, FMN1, CEMIP2, BACH1, TPM4, REL, CHD2, RNF152,
ADGRE2, SOX9, BCL6, ZFP36, ETV6, BRWD3, IL4R, FOXO1, RNF213, AMPD3, AKAP13, APOL6, BACE2, ERC1, PLEKHM1P1, AFDN, USP34, AOPEP, SPTBN1, SYNJ2, PPM1B, MTUS1, SERPINB9, ZNF407, IL6ST,
ATXN1, EMP1, HDAC4, SMG1P3, PALLD, CHD7, VPS13D, UBR4, PHLDB2, DICER1, ZSWIM6, NHS, FMNL2, PITPNC1, RBMS2, AC016549.1, PTPRE, SYNE2, PGM2L1, CHD9, WWTR1, HELB, PER2, AHNAK, SHROOM4,
SMG1P1, SYNE1, KSR1, FHL2, TIPARP, KMT2A, DNHD1, NPIPB4, MYO9A, SHB, ARAP2, LRRTM2, TGIF1, EGR1, STARD13, CCSER2, TRAPPC12, TCF7, ALMS1, IRF1, PTPN14, ELF2, FBXO32, ITGAX, BHLHE40,
CARINH, PHACTR2, SOS1, INO80D, TRAF1, ANKRD36B, JMJD1C, SETD2, CYP3A5, PCDHGB7, PEAK1, RBM33, PRDM2, KIF13A, SFSWAP, NDEL1, B3GAT1, FAM120B, THSD4, SPDYE16, KLC1, SLMAP, RGPD5, STAT3, SOD2,
SYTL4, CIITA, KLF6, CREB3L1, ANKRD36, TMEM106A, PHLDB1, UTY, RP11-188C12.2, KCTD10, EGR2, PI4KAP2, PIEZO2, URB1, ZNF292, NFKBIZ, GPATCH8, LENG8, ITGA5, ADAMTS4, RORA, CRTC3, MMP19, PARP6, MRNIP,
ZNF460, DNAH1, RPS12P26, ZNF516, FGD6, SECISBP2, ERAP1, LRCH1, THADA, FNBP1, ASH1L, PML, SSH1, PLSCR1, SETX, MAP4K5, CEP68, RP11-613M10.9, ITPKC, GSDMB, ARID3B, FRMD4B, CD44, RNF217, ZKSCAN8,
RFFL, NPIPB5, ALPK1, LRRC4, INSR, MIDEAS, AFF1, THBS1, TGM2, HIPK3, PARP14, WDFY2, DIP2C-AS1, PDE8A, CRISPLD2, RAPGEF2, CREBBP, LRCH3, CHD1, EP300, SAMD4B, SLC2A3, TRIM56, BICRA, ETF1P2,
FBXO11, USP53, RAB11FIP1P1, SRGAP1, DMTF1, NFATC1, REV3L, MED13L, USP36, ARID5B, RGPD8, COA1, PLA2R1, ANKRD12, LIF, ITPR2, NAMPT, ATAD2B, TFCP2, SCAF4, MYO9B, ADAM28, ZNF333, MBD5, CYLD,
GPRIN3, DENND4A, IRS1, HOOK3, PELI1, NLRC5, ZSWIM4, ITK, TCAF2, FGFR1, NHSL2, NR4A3, ARL10, FRMD4A, EPB41L4A, RGPD6, TTLL4, ALDH1A3, MAP3K14, TRIM38, SPATA31G1, FNDC3B, GPATCH2L, SMG1P7, PDE4D,
AHI1, RASGEF1B, EPAS1, KDM7A, GAPDHP54, CEACAM19, AP4S1, TANC2, ARID1B, DMWD, EXOC6B, COL27A1, C2CD3, CNTRL, AAK1, PLEKHA1, ARIH1, WWC2, ZBTB38, CBLB, DNMBP, RESF1, RP11-216M21.1, SLFN12L, LDLR
